Gene list: ARHGAP31-AS1
Species: Homo sapiens
Database: Enrichr library lncHUB lncRNA Co-Expression
Set type: genes whose expression correlates most with the named gene across public RNA-seq samples
Resource: https://amp.pharm.mssm.edu/lnchub/

Genes (100):
ADAM22, ADD1, ANKUB1, ARHGAP31, ARNT2, ASB3, ATAT1, BBS2, C3orf18, CASTOR3P, CBX5, CCDC88A, CLCN6, CREB5, CRYAB, CTTNBP2, DCLK2, DENND5A, DNAAF9, DNAJC18, DYNC1LI2, EIF4ENIF1, EPC2, EPHB1, FAM110B,
FAM168A, FAM168B, FAM218A, FMNL2, FRMPD3, GAREM2, GPRC5B, GPSM1, HFM1, HIPK2, ID4, INCA1, IQCJ-SCHIP1, KIAA1549, KRABD2, MAML2, NLGN1, NLGN2, OPHN1, PCDHB9, PFKM, PFN2, PHYHIPL, POU3F3, POU6F1,
PPM1L, PRTFDC1, PTPRD, PURG, PYGO1, QKI, RFTN2, RNF38, RRAGD, RTL6, SALL2, SBF2, SCHIP1, SCRN1, SEPTIN2, SLC35A5, SMAD9, SMARCC2, SOX6, SPAG9, SPIRE1, SRSF12, TBC1D14, TBC1D5, TCF12,
TIGD7, TLCD5, TMEM178B, TMEM8B, UNC119B, WASF3, ZBTB20, ZBTB26, ZBTB47, ZFP3, ZFP90, ZHX3, ZKSCAN2, ZKSCAN7, ZNF462, ZNF501, ZNF512, ZNF555, ZNF559-ZNF177, ZNF621, ZNF660, ZNF677, ZNF711, ZNF843, ZNF853
